Gene list: EP400 human tf ARCHS4 coexpression
Species: Homo sapiens
Database: Enrichr library ARCHS4 TFs Coexp
Set type: genes whose expression correlates most with the named gene across public RNA-seq samples
Resource: http://amp.pharm.mssm.edu/archs4

Genes (299):
CICP14, NOTCH1, RBM33, UBR4, RAVER1, ZZEF1, ZBTB40, SPINDOC, PTBP1, GGA3, NACC1, SMG7, NR2C2, DNAH1, CEP250, YBX1, DIAPH1, HUWE1, NEURL4, RP11-465N4.2, PLEKHG2, MICAL3, CUL9, TNRC18, TET3,
FBRSL1, NPIPA1, MAZ, ATP11A, YLPM1, MINK1, IQGAP3, TNPO2, HNRNPA3, POM121C, MAML1, RCC2, BLTP2, RPL19P21, PIEZO1, NAA40, ULK1, CCAR2, ATXN7L3, PKD1P1, MED15, CHD8, KDM3B, ZMIZ2, HTT,
NUMA1, TAF15, PRRC2C, NUP188, PTPRS, SF1, PI4KA, FBRS, ZNF316, MYH9, HNRNPUL2, PLCG1, ATN1, SKI, UBAP2L, DAZAP1, SNAPC4, GANAB, SUGP2, RERE, JADE2, BCL9L, RNF44, DDX42, CDC25B,
VARS1, DOT1L, SYNGAP1, POM121, BAZ2A, EIF4G1, PRRC2B, FUBP3, SETD5, CHMP2B, PBX2, MYBBP1A, REXO1, FASN, NSD1, UPF1, URB1, OR4F13P, GIGYF1, SRCAP, USP36, BRD2, ANKRD11, SF3A2, RP11-958N24.1,
RP11-475C16.1, ATXN1L, WASH5P, KIFC1, WNK1, SMPD4, MED12, HNRNPU, AKT1, DDX17, KMT2D, SPEN, HECTD4, ATXN2L, SMG5, PRRC2A, KMT2B, TCF3, DDX11, CLEC16A, ZNF609, EDC4, ILF3, SCRIB, CHD3,
LMNB2, INTS1, ANAPC2, DENND4B, HERC2, CCDC88C, CABIN1, ABCC1, CDK12, ZSWIM8, RP11-574K11.31, CAD, ARFGAP1, CNOT3, SNRNP200, RPTOR, DVL3, STRN4, CHERP, ARID1A, INPPL1, NCOR2, ASXL2, TAOK2, ZNF512B,
SBF1, QSOX2, BRD1, CSNK1E, SMARCC1, HCFC1, MCM3AP, SMARCD1, GATAD2A, MYO9B, WIZ, MDC1, ZC3H7B, ITPR3, CHD4, HNRNPL, INTS3, SCAF1, MKI67, PACS1, ATP8B3, CAPN15, SETD1B, CARM1, POLE,
GLYR1, DYNC1H1, RABL6, MPRIP, GNB1, MCRIP1, PRR12, RAI1, LDB1, SMARCA4, TRAPPC10, NUP210, CLASRP, SUPT6H, ARHGAP35, RECQL4, DIDO1, ZNF592, MTCL2, BAG6, PRPF8, LENG8, TRRAP, SMG1, CNOT1,
NSD2, GSE1, UBR5, PRKCSH, INCENP, TBCD, FUS, NOMO3, SF3A1, CREBBP, SYMPK, UBE2M, SIPA1L3, RPL7AP3, HNRNPUL1, ZNF598, TMEM94, MTA1, REL, CORO1A, PKD1P6, NDOR1, CDC42BPB, TRIM28, ACIN1,
DHX38, PPP1R7, SUSD1, ABL1, CIC, MAPK8IP3, ZBTB12, PRKDC, SNRNP70, MARK2, TTC38, FZR1, DDX39B, HIRA, CIZ1, SIN3B, FHIP1B, ASXL1, MTOR, FAM168B, NOP9, DNM2, HNRNPUL2-BSCL2, CLUH, UBTF,
MLLT6, PCNX3, SELENON, ZDHHC8, ANKRD52, RPL24, GCN1, ACAP1, SREBF2, GTF3C1, LARP1, SFPQ, DDX31, SMG6, RP11-1212A22.1, DCAF15, CYP21A1P, USP38, KHSRP, NBPF11, USP19, PPP6R1, FBXL19, PTPN23, U2AF2,
ERF, PLXNA1, POLR2A, SRRM2, EP300, SRRT, GBF1, EEF2, CPSF1, KDM2A, SETD1A, SEC16A, GAK, MEN1, UBP1, LLGL1, KDM5C, LMNB1, FOXK2, SEPTIN9, SHLD2P3, TCF20, CPSF7, HDAC7
